beta-catenin destruction complex
Macaca mulatta, Gene Ontology annotations

A cytoplasmic protein complex containing glycogen synthase kinase-3-beta (GSK-3-beta), the adenomatous polyposis coli protein (APC), and the scaffolding protein axin, among others; phosphorylates beta-catenin, targets it for degradation by the proteasome.

Identifier: GO:0030877
Synonyms: APC-Axin-1-beta-catenin complex; Axin-APC-beta-catenin-GSK3B complex; BDC; beta-catenin degradation complex
Parent terms: is a intracellular protein-containing complex; is a catalytic complex
Aspect: cellular component
Evidence codes: IBA biological aspect of ancestor; IEA electronic annotation

Genes annotated directly (5):
- APC (APC regulator of WNT signaling pathway): part of, IBA; IEA
- APC2 (APC regulator of WNT signaling pathway 2): part of, IBA
- AXIN1 (axin 1): part of, IBA; IEA
- AXIN2 (axin 2): part of, IBA
- DACT1 (dishevelled binding antagonist of beta catenin 1): colocalizes with, IEA

Genes annotated directly: part of, IEA (6):
- CSNK1A1 (casein kinase 1 alpha 1)
- CTNNB1 (catenin beta 1)
- ERF (ETS2 repressor factor)
- GSK3A (glycogen synthase kinase 3 alpha)
- GSK3B (glycogen synthase kinase 3 beta)
- SIAH1 (siah E3 ubiquitin protein ligase 1)
